# PID_CASPASE_PATHWAY

Organism: Rattus norvegicus
Source: MSigDB C2, Enrichment Map gene sets
Note: members projected from human orthologs

Genes (49):
Xiap Arhgdib Cradd Casp1 Vim Casp7 Satb1 Cfl2 Casp4 Bcl2 Tnfrsf1a Dffb Sptan1 Diablo Lmna Casp8 Madd Apaf1 Limk1 Numa1 Cycs Casp3 Prf1 Top1 Bid
Casp6 Birc3 Srebf1 Tfap2a Dffa Birc2 Ripk1 Gas2 Ptk2 Lmnb1 Tnf App Casp9 Acta1 Krt18 Traf2 Bax Parp1 Tradd Casp2 Gsn Pidd1 Lmnb2 Map3k1
